Organism: Rattus norvegicus
Source: Gene Ontology annotations
Aspect: molecular function
Evidence codes: IBA biological aspect of ancestor; IDA direct assay; IEA electronic annotation; ISO sequence orthology; ISS sequence or structural similarity; TAS traceable author statement

Genes annotated directly (10):
- Ak1: enables, IDA PMID:8468325; IEA; ISS; IBA; 1 more
- Ak2: enables, IDA PMID:19049516; TAS PMID:9504419; IEA; IBA; 1 more
- Ak3: enables, IDA PMID:5484813; IBA
- Ak4: enables, ISS; ISO
- Ak5: enables, IEA; ISO
- Ak6: enables, IEA; ISS; IBA; ISO
- Ak7: enables, ISO
- Ak8: enables, IEA; ISS; IBA; ISO
- Ak9: enables, ISO
- Gm17949: enables, IBA

Shown not to apply (2):
- Ak4 : enables, ISO
- Ak3 : enables, ISO

GO term: AMP kinase activity
Catalysis of the reaction: ATP + AMP = 2 ADP.
Identifier: GO:0004017
Synonyms: adenylate kinase activity
Parent terms: is a nucleoside monophosphate kinase activity
